Organism: Homo sapiens
Source: Human Phenotype Ontology gene annotations

Genes with this phenotype in their diseases (1):
- SON (SON DNA and RNA binding protein): ZTTK syndrome (ORPHA:500150, occasional)

Phenotype: Decreased secretory IgA concentration
Deficiency of secretory IgA (polymers of 2-4 IgA monomers are linked by two additional chains) and is the primary antibody response at the mucosal level, where it forms immune complexes with pathogens and allergens.
Identifier: HP:0004433
Parent terms: is a Decreased immunoglobulin level in body fluid
